Organism: Drosophila melanogaster
Source: FlyEnrichr library GO Biological Process 2018
Set type: genes annotated to a Gene Ontology biological process

Genes (44):
- 14-3-3epsilon (14-3-3epsilon)
- Akt (Akt kinase)
- bun (bunched)
- Cdk4 (Cyclin-dependent kinase 4)
- CG7423 (uncharacterized protein)
- CycD (Cyclin D)
- CycG (Cyclin G)
- dachs (dachs)
- dco (discs overgrown)
- eIF4E1 (eukaryotic translation initiation factor 4E1)
- ey (eyeless)
- Hcf (Host cell factor)
- HDAC3 (Histone deacetylase 3)
- Hph (HIF prolyl hydroxylase)
- Ilp2 (Insulin-like peptide 2)
- InR (Insulin-like receptor)
- Lnk (Lnk)
- mnb (minibrain)
- mRpL12 (mitochondrial ribosomal protein L12)
- Myc (Myc)
- Nipped-B (Nipped-B)
- Orct2 (Organic cation transporter 2)
- p53 (p53)
- Pi3K92E (Phosphatidylinositol 3-kinase 92E)
- PICK1 (Protein interacting with C kinase 1)
- pico (pico)
- PIP4K (Phosphatidylinositol 5-phosphate 4-kinase)
- puf (puffyeye)
- RagA-B (Ras-related GTP binding A/B)
- raptor (raptor)
- Ras85D (Ras oncogene at 85D)
- Rheb (Ras homolog enriched in brain)
- S6k (Ribosomal protein S6 kinase)
- sl (small wing)
- srl (spargel)
- tai (taiman)
- Tcs5 (Threonyl-carbamoyl synthesis 5)
- tkv (thickveins)
- mTor (mechanistic Target of rapamycin)
- Torsin (torsin)
- vito (viriato)
- wap (wings apart)
- Wdr24 (WD repeat domain 24)
- yki (yorkie)

Set: positive regulation of growth (GO:0045927)
